Set: cyclohydrolase activity
Species: Homo sapiens
Database: Harmonizome dataset GO Molecular Function Annotations 2015
Description: Catalysis of the hydrolysis of any non-peptide carbon-nitrogen bond in a cyclic amidine, a compound of the form R-C(=NH)-NH2, in a reaction that involves the opening of a ring. (Gene Ontology, GO_0019238)
Link: http://amigo.geneontology.org/amigo/term/GO:0019238
Set type: molecular function

Genes (7):
- MTHFD2L (methylenetetrahydrofolate dehydrogenase (NADP+ dependent) 2 like)
- ATIC (5-aminoimidazole-4-carboxamide ribonucleotide formyltransferase/IMP cyclohydrolase)
- MTHFD1 (methylenetetrahydrofolate dehydrogenase, cyclohydrolase and formyltetrahydrofolate synthetase 1)
- MTHFD2 (methylenetetrahydrofolate dehydrogenase (NADP+ dependent) 2, methenyltetrahydrofolate cyclohydrolase)
- GCH1 (GTP cyclohydrolase 1)
- NIF3L1 (NGG1 interacting factor 3 like 1)
- MTHFD1L (methylenetetrahydrofolate dehydrogenase (NADP+ dependent) 1 like)
